Organism: Homo sapiens
Source: Enrichr library Reactome 2022
Set type: genes taking part in a curated pathway
Resource: https://reactome.org/download-data

Genes (9):
ALOX5AP, GPX1, PON1, ALOX5, PON2, LTC4S, GPX4, GPX2, PON3

Gene set: Synthesis Of 5-Eicosatetraenoic Acids R-HSA-2142688
